Gene list: DHC N2
Species: Homo sapiens
Database: Enrichr library Pfam InterPro Domains
Set type: genes whose proteins contain a domain or belong to a family
Resource: ftp://ftp.ebi.ac.uk/pub/databases/interpro/

Genes (12):
- DNAH12 (dynein axonemal heavy chain 12)
- DNAH7 (dynein axonemal heavy chain 7)
- DNAH8 (dynein axonemal heavy chain 8)
- DNAH3 (dynein axonemal heavy chain 3)
- DNAH5 (dynein axonemal heavy chain 5)
- DNAH11 (dynein axonemal heavy chain 11)
- DNAH9 (dynein axonemal heavy chain 9)
- IPR013602
- DNAH2 (dynein axonemal heavy chain 2)
- DNAH6 (dynein axonemal heavy chain 6)
- ASB14 (ankyrin repeat and SOCS box containing 14)
- DYNC1H1 (dynein cytoplasmic 1 heavy chain 1)
